Organism: Gallus gallus
Source: Gene Ontology annotations
Aspect: cellular component
Evidence codes: IBA biological aspect of ancestor; IEA electronic annotation; ISS sequence or structural similarity

Genes annotated directly (2):
- ALCAM: colocalizes with, IEA; ISS
- TRAT1: part of, IBA; IEA

Genes annotated directly: part of, IEA (5):
APBB1IP, CD247, CD3E, SKAP1, ZAP70

Further genes annotated to more specific terms (2):
CD3D, PTPN6

GO term: T cell receptor complex
A protein complex that contains a disulfide-linked heterodimer of T cell receptor (TCR) chains, which are members of the immunoglobulin superfamily, and mediates antigen recognition, ultimately resulting in T cell activation. The TCR heterodimer is associated with the CD3 complex, which consists of the nonpolymorphic polypeptides gamma, delta, epsilon, zeta, and, in some cases, eta (an RNA splice variant of zeta) or Fc epsilon chains.
Identifier: GO:0042101
Synonyms: T lymphocyte receptor complex; T-cell receptor complex; T-lymphocyte receptor complex; TCR complex
Parent terms: is a plasma membrane signaling receptor complex
Child terms with annotated genes: alpha-beta T cell receptor complex (4)
